Organism: Mus musculus
Source: CellMarker 2.0
Tissue: Brain
Condition: normal

Marker genes (1):
- Fezf2 (Fez family zinc finger 2): experiment (PMID 33338423)

Cell type: Deeper neuron, Brain
Papers: Differential encoding in prefrontal cortex projection neuron classes across cognitive tasks. Cell 2020 (PMID 33338423)
